Organism: Drosophila melanogaster
Source: Gene Ontology annotations
Aspect: biological process
Evidence codes: IBA biological aspect of ancestor; IEA electronic annotation

Genes annotated directly (3):
- CG5033 (uncharacterized protein): involved in, IEA
- CG4364 (uncharacterized protein): involved in, IEA
- CG6724 (uncharacterized protein): involved in, IEA

Genes annotated directly: involved in, IBA (5):
CG8939, CG6712, Ip259, CG3817, CG12499

Further genes annotated to more specific terms (24):
- RpS21 (Ribosomal protein S21)
- Snp (Snipper)
- CG10993 (uncharacterized protein)
- CG8414 (uncharacterized protein)
- Pop1 (POP1 ribonuclease P/MRP subunit)
- Rtc1 (Rtc1)
- CG41562 (uncharacterized protein)
- Rrp42 (Rrp42)
- Rrp45 (Rrp45)
- CG32708 (uncharacterized protein)
- Rrp4 (Rrp4)
- CG40813 (uncharacterized protein)
- RpL37-2 (Ribosomal protein L37-2)
- CG32706 (uncharacterized protein)
- RpL37-1 (Ribosomal protein L37-1)
- Bka (Bekka)
- Rrp6 (Rrp6)
- CG6999 (uncharacterized protein)
- CG11123 (uncharacterized protein)
- CG5645 (uncharacterized protein)
- U3-55K (U3 small nuclear riboprotein factor 55K)
- Rrp40 (Ribosomal RNA processing 40)
- Csl4 (Csl4)
- CG32409 (uncharacterized protein)

GO term: maturation of 5.8S rRNA from tricistronic rRNA transcript (SSU-rRNA, 5.8S rRNA, LSU-rRNA)
Any process involved in the maturation of an rRNA molecule originally produced as part of a tricistronic rRNA transcript that contained the Small SubUnit (SSU) rRNA, the 5.8S rRNA, and the Large SubUnit (LSU) rRNA, in that order, from 5' to 3' along the primary transcript.
Identifier: GO:0000466
Parent terms: is a maturation of 5.8S rRNA
Child terms with annotated genes: endonucleolytic cleavage in ITS1 to separate SSU-rRNA from 5.8S rRNA and LSU-rRNA from tricistronic rRNA transcript (SSU-rRNA, 5.8S rRNA, LSU-rRNA) (14); cleavage in ITS2 between 5.8S rRNA and LSU-rRNA of tricistronic rRNA transcript (SSU-rRNA, 5.8S rRNA, LSU-rRNA) (3); exonucleolytic trimming to generate mature 3'-end of 5.8S rRNA from tricistronic rRNA transcript (SSU-rRNA, 5.8S rRNA, LSU-rRNA) (7)
